# abnormal epidermis stratum granulosum morphology

Organism: Mus musculus
Source: Mouse Genome Informatics, Mammalian Phenotype annotations of single-gene genotypes

any structural anomaly of the layer of flattened cells containing basophilic granules of keratohyalin and lying just above the stratum spinosum (spiny layer) of the epidermis

Genes whose perturbation gives this phenotype (41):
- Acer1 (alkaline ceramidase 1): Acer1<tm1a(EUCOMM)Wtsi>/Acer1<tm1a(EUCOMM)Wtsi> PMID:27126290
- Aldh3a2 (aldehyde dehydrogenase family 3, subfamily A2): Aldh3a2<tm1b(EUCOMM)Wtsi>/Aldh3a2<tm1b(EUCOMM)Wtsi> PMID:27053112
- Alox12b (arachidonate 12-lipoxygenase, 12R type): Alox12b<tm1.1Krie>/Alox12b<tm1.1Krie> PMID:17403930; Alox12b<tm1.1Krie>/Alox12b<tm1.1Krie> PMID:22832496
- B4galt1 (UDP-Gal:betaGlcNAc beta 1,4- galactosyltransferase, polypeptide 1): B4galt1<tm1Yiw>/B4galt1<tm1Yiw> PMID:9155011
- Bcl11b (B cell leukemia/lymphoma 11B): Bcl11b<tm1.2Leid>/Bcl11b<tm1.2Leid> PMID:19092943
- Cdsn (corneodesmosin): Cdsn<tm1Mmat>/Cdsn<tm1Mmat> PMID:18436651
- Chuk (conserved helix-loop-helix ubiquitous kinase): Chuk<tm1Ver>/Chuk<tm1Ver> PMID:10346820
- Crh (corticotropin releasing hormone): Crh<tm1Maj>/Crh<tm1Maj> PMID:9740238
- Cyp7a1 (cytochrome P450, family 7, subfamily a, polypeptide 1): Cyp7a1<tm1Rus>/Cyp7a1<tm1Rus> PMID:8663429
- Dkc1 (dyskeratosis congenita 1, dyskerin): Dkc1<tm1Ppp>/Y PMID:12522253
- Egfr (epidermal growth factor receptor): Egfr<tm1Rdk>/Egfr<tm1Rdk> PMID:7630400
- Elovl3 (ELOVL fatty acid elongase 3): Elovl3<tm1Jaco>/Elovl3<tm1Jaco> PMID:14581464
- Ercc2 (excision repair cross-complementing rodent repair deficiency, complementation group 2): Ercc2<tm2(ERCC2)Jhjh>/Ercc2<tm2(ERCC2)Jhjh> PMID:17020410
- Flg (filaggrin): Flg<ft>/Flg<ft> PMID:4557539
- Foxn1 (forkhead box N1): Foxn1<nu>/Foxn1<nu> PMID:2288204
- Gab1 (growth factor receptor bound protein 2-associated protein 1): Gab1<tm1Thir>/Gab1<tm1Thir> PMID:10779359
- Gba1 (glucosylceramidase beta 1): Gba1<tm1.1Smoc>/Gba1<tm1.1Smoc> PMID:35711931
- Gja1 (gap junction protein, alpha 1): Gja1<tm4Kwi>/Gja1<tm4Kwi> PMID:15282340
- Grhl3 (grainyhead like transcription factor 3): Grhl3<tm1Bogi>/Grhl3<tm1Bogi> PMID:16949565
- Hr (Hr, lysine demethylase and nuclear receptor corepressor): Hr<rh-R>/Hr<rh-R> PMID:20080498
- Jup (junction plakoglobin): Jup<tm1Kem>/Jup<tm1Kem> PMID:8954745
- Klf4 (Kruppel-like transcription factor 4 (gut)): Klf4<tm1Efu>/Klf4<tm1Efu> PMID:10431239
- Krt10 (keratin 10): Krt10<tm1Tmm>/Krt10<tm1Tmm> PMID:8603923; Krt10<tm1Tmm>/Krt10<+> PMID:8603923; Krt10<tm2Tmm>/Krt10<tm2Tmm> PMID:11408568
- Krt9 (keratin 9): Krt9<tm1(KOMP)Vlcg>/Krt9<tm1(KOMP)Vlcg> PMID:23962810
- Lbr (lamin B receptor): Lbr<ic>/Lbr<ic> PMID:830768
- Lmna (lamin A): Lmna<Dhe>/Lmna<Dhe> PMID:20376364
- Nfkbia (nuclear factor of kappa light polypeptide gene enhancer in B cells inhibitor, alpha): Nfkbia<tm1Stw>/Nfkbia<tm1Stw> PMID:8628301
- Nipal4 (NIPA-like domain containing 4): Nipal4<tm1Akih>/Nipal4<tm1Akih> PMID:29174370
- pf (pupoid fetus): pf/pf PMID:6200370
- Pkp1 (plakophilin 1): Pkp1<tm2d(KOMP)Wtsi>/Pkp1<tm2d(KOMP)Wtsi> PMID:27033150
- Sav1 (salvador family WW domain containing 1): Sav1<tm1Dlim>/Sav1<tm1Dlim> PMID:18369314
- Sfn (stratifin): Sfn<Er>/Sfn<Er> PMID:6174530
- Sharpin (SHANK-associated RH domain interacting protein): Sharpin<cpdm>/Sharpin<cpdm> PMID:8362989
- Slurp1 (secreted Ly6/Plaur domain containing 1): Slurp1<tm1Lex>/Slurp1<tm1Lex> PMID:24499735
- Slurp2 (secreted Ly6/Plaur domain containing 2): Slurp2<tm1Lex>/Slurp2<tm1Lex> PMID:26967477
- Spink5 (serine peptidase inhibitor, Kazal type 5): Spink5<tm1Hov>/Spink5<tm1Hov> PMID:15619623; Spink5<Tn(Pgk2-sb10,sb-Tyr)1498Ove>/Spink5<Tn(Pgk2-sb10,sb-Tyr)1498Ove> PMID:15466487
- St14 (suppression of tumorigenicity 14 (colon carcinoma)): St14<tm2Bug>/St14<tm2Bug> PMID:14638864; St14<tm1Bug>/St14<tm1Bug> PMID:14638864
- Ttc7 (tetratricopeptide repeat domain 7): Ttc7<fsn>/Ttc7<fsn>
- Ube2w (ubiquitin-conjugating enzyme E2W (putative)): Ube2w<tm1d(EUCOMM)Wtsi>/Ube2w<tm1d(EUCOMM)Wtsi> PMID:26601958
- Vdr (vitamin D (1,25-dihydroxyvitamin D3) receptor): Vdr<tm1Ska>/Vdr<tm1Ska> PMID:11851870
- Zfp750 (zinc finger protein 750): Zfp750<tm1b(EUCOMM)Wtsi>/Zfp750<tm1b(EUCOMM)Wtsi> PMID:37115925

Further genes annotated to more specific terms (32):
Abca12 Ahr Cd44 Cers3 Ctsl Cyp26b1 Cyp4f39 Dgat2 Dmkn Dsg3 Elovl1 exf Fbxo11 Fgfr2 Gsdma3 Irf6 Kprp Krt2 Mapk8 Mapk9 Mpzl3 Nin Noa Pnpla1 Ppara
Rarg Scd2 Sgpp1 Slc27a4 Slc30a4 Snap29 Trp63

Identifier: MP:0001239
Synonyms: abnormal epidermal granular layer morphology
Parent terms: is a abnormal epidermal layer morphology
Child terms with annotated genes: absent epidermis stratum granulosum (4); thin epidermis stratum granulosum (6); thick epidermis stratum granulosum (13); epidermis stratum granulosum hyperplasia (2); abnormal keratohyalin granule morphology (18); abnormal epidermal lamellar body morphology (13)
